Organism: Danio rerio
Source: Alliance of Genome Resources disease annotations
Evidence codes: IEA electronic annotation

Associated genes (3):
- myoc (myocilin): implicated via orthology, IEA based on MYOC (Hsa)
- pax6a (paired box 6a): implicated via orthology, IEA based on Pax6 (Mmu)
- pax6b (paired box 6b): implicated via orthology, IEA based on Pax6 (Mmu)

Disease: juvenile glaucoma
A primary open angle glaucoma early age of onset, rapidly progressive with more severely elevated and fluctuating intraocular pressures.
Identifier: DOID:1068
Synonyms: Glaucoma 1, Open Angle, A; glaucoma of childhood; GLC1A; MYOC-RELATED CONDITION
Parent terms: is a autosomal dominant disease; is a primary open angle glaucoma
